salvage pathways of adenine, hypoxanthine and their nucleosides
Saccharomyces cerevisiae, YeastCyc, ConsensusPathDB

Genes (8):
AAH1, ADO1, AMD1, APT1, APT2, HPT1, PNP1, XPT1
